Curated Gene Ontology annotations of one organism
Evidence codes: ISS sequence or structural similarity

mitochondrial inner membrane (cellular component, GO:0005743)
- MT-CYB (Cytochrome b): located in, ISS

Organism: Elapsoidea semiannulata
